Organism: Homo sapiens
Source: ChEA3 tissue library, endocrine glands
Content: genes co-expressed with the factor in samples of this tissue

Co-expressed genes (300):
SEC14L3, OSBPL6, GPR12, RP11-382D8.5, MTCO1P14, ZNF396, RP11-484L7.1, TNIP3, CA14, RBM22P2, NUDT6, MYB, DIS3L, WIPF3, RP11-386I23.1, RP11-15G8.1, ELOCP33, BEND2, SARDH, ZNF321P, SLC25A45, PIGW, HMGB1P39, RPSAP48, CEP43,
MSANTD1, DLX6, NOS1, PCDHGA10, IL10, MRE11, AC006509.7, AFMID, FGF23, LINC03042, MICOS13, GDPGP1, BACH2, TNFRSF17, CLDN11, RP11-38O23.4, VRK3, PRRG3, AC008686.1, ANP32BP3, RP1-89D4.1, SPRYD7, RP11-113I24.1, RP11-93O17.2, EFNA5,
CTD-2521M24.4, ST3GAL2, CACNG2, ZNF18, METTL8, ZNF26, CACNA1G, RASGEF1B, SCN11A, FLG2, RP11-475C16.1, CABP4, DCAF4L2, LPAR4, GPALPP1, ADD2, MORN3, RP11-592N21.1, SLC25A48, AC000367.1, DNAJC24, PHACTR1, BTN3A2, CA5A, MYOZ3,
RP11-43P5.1, SEPTIN12, TBX6, GMEB1, RAD51C, SP110, COMMD4, DNAJC5G, RP11-680E19.1, KCNG4, RP11-270M14.1, MOGAT3, SAMD15, KLRG1, GUSBP2, MGAT4EP, CTB-159G17.4, NTNG1, CRIPT, RBFOX3, ZNF215, ARHGEF26, HEPACAM, NCALD, TXN2,
RP1-27O5.3, RP11-266L9.1, SINHCAFP3, KLRK1, IAPP, LYPD4, RP11-280O24.3, KIAA2012, PBLD, RP11-1113L8.6, STON1, PKP2, AL360294.1, AC073055.2, LETM1, SCYL3, SCIN, TACR2, RP1-34L19.1, UBTFL11, CTD-2062F14.2, ZNF492, BUB1, OXA1L, GMFB,
ZNF425, UBE2N, SENP2, VMAC, MYT1L, PLEKHA3, TBCCD1, MTCYBP18, UBTFL9, MOV10L1, HNRNPA1P40, TERB1, OPRK1, STK31, CCDC157, ZNF414, RP11-177B4.1, HFE, HAUS8, SRGAP1, HTATSF1P1, RPSAP74, CACNA1A, TNFSF13B, LCMT2,
GOLGA6L22, VENTX, HIF3A, MIX23, CHEK2, PRR16, RPL23AP15, LRRC69, PDGFA, MTCO2P12, ZNF302, NPM1P40, UBE2D4, TPM4P1, AC073065.3, RP11-503N18.5, PLD5, RP5-928E24.4, HMGN1P14, ANKRD62, PRR19, ZNF688, RP5-994D16.11, KCNJ15, HS3ST1,
KCNJ3, AMER2, DNAH3, HRH4, AARD, RP3-370M22.8, TRABD2A, MIR1915HG, SH2D3A, DLEU1, RPS4XP9, ZNF584, KMT5C, PRXL2C, SLC30A4, TEX11, C4BPB, RP11-353H3.1, DUXAP7, RP11-209A2.1, CHRNE, RNF125, PPM1K, STMND1, TMIGD2,
PRRT2, RP11-69M1.3, ANKRD1, IL12B, ZNF383, FBXO45, NPAP1P3, KAT7, ZNG1C, NDUFA8, MLANA, CACNA1F, ASB18, MYADML, DNMT3A, SPDYE3, AC108039.1, ONECUT3, AL353898.1, ZNF169, ANKS1B, CFAP251, CHST5, CCR6, SHC1P2,
DPP6, NAALADL2, DNASE1L3, ACTG1P19, RP11-522B15.6, APOOL, MRPS9, LAMB4, TVP23C, FHP1, APOBEC3D, MRPS17P1, GFRAL, HNF4A, GPM6A, RPL6P25, RP11-628J14.1, NKX3-1, CNKSR2, MACC1, RPGRIP1, RP11-257K9.8, FAUP2, RPS15AP12, NPM1P35,
RP3-499B10.3, ZNF284, GGT6, RP11-745A24.2, SMIM31, DDX50P2, NPAS3, GRIA3, CXorf58, RP11-694O4.1, SPATA22, PAX3, KNL1, KLLN, AC004953.1, TBPL2, RP11-138H8.4, ARHGAP42P5, RPL12P34, RP11-123M21.2, DCC, MARCHF6, RPS3AP1, RP11-366M4.17, RP13-580B18.2,
BUB3P1, EEF1A1P31, CYP2C19, FAM180A, RPS24P17, RP11-1072N2.2, OR3A1, MSR1, TUBBP1, RP11-6B6.3, SPO11, GABARAPL3, RP11-129B9.1, CHAF1B, ACTG1P17, AC098831.4, HMGA1P3, OR13C3, RP11-467L19.8, ENSAP1, LRRC37A9P, OR8B7P, RP11-560B16.5, OR8B6P, HERC2P7

Transcription factor: POU5F1 (POU class 5 homeobox 1)
